UPMD1
Homo sapiens, Harmonizome dataset DepMap CRISPR Gene Dependency

Uveal Melanoma cell line (Cancer Dependency Map)

Link: https://depmap.org/portal/cell_line/ACH-002926
Set type: cell line
Association: gene-cell line associations by sensitivity of cell line to gene knockdown
Measurement: relative cell proliferation

Genes (400):
KCNH1, RASGRP3, HTR2B, FOCAD, NTN5, SPTY2D1, DNAJC3, PAX3, ALKBH8, CA1, GNA11, PLCB3, CYLD, ERLIN2, INPP5A, DGKZ, TFE3, KHDRBS2, FMR1NB, DGCR6L, RNF14, ARID5B, MITF, COMMD2, CRABP1,
CBX5, AVEN, ODC1, DIS3L, GAS1, SKIC3, L3MBTL3, PRMT7, LRRC8B, RAB21, SERTAD2, IPO4, CCDC74A, IGFBP1, HELZ, XKR3, CD300E, SRM, PLAA, TFAP2A, OR51B5, ANKLE1, MAFF, SP5, GTF2H5,
ATG4B, AZIN1, KCTD5, TMIGD2, UBE2R2, ARSI, MSI2, SLC5A2, RNF25, KXD1, ASF1A, KRCC1, PLTP, NFE2L1, TXNL1, TXNDC17, DOCK7, ZNF551, PTRH2, RAD23B, OR4K2, MTCL2, FAM168B, ASF1B, SKIC2,
RIC8A, TSSK2, FBXO6, SNAI2, PHLDB2, VPS8, OR52N2, KRTAP1-4, COMMD3, WASHC4, CGGBP1, GOLGA4, OR2J2, PSENEN, PRMT3, TMEM52B, ZKSCAN3, ADAMTS9, XDH, OR2W1, CRTC2, TRPC4AP, COMMD8, CCDC47, TAT,
FAM8A1, HLF, VKORC1L1, CCNI, ATG7, NKX2-3, SPICE1, SPTLC2, OR4K5, MCTP1, RASA3, ANKMY2, CEP95, RTN4R, STXBP2, CCDC22, HBS1L, COL23A1, NGLY1, C1QTNF6, GDA, LGALS2, TEDDM1, MMACHC, WASHC3,
PRADC1, IP6K1, DDI2, LZTR1, CALM2, M6PR, TFAP2C, ISLR2, LRMDA, COMMD4, PHF23, ATMIN, TNNC2, NONO, CBLN4, TMEM98, FANCA, SELENOK, SLC10A2, ZNF699, SOX10, HOXA3, PHF8, DNAJB11, ARVCF,
UGT1A4, OAZ1, DUSP4, PPCDC, TM6SF1, DNAJC13, OR2L13, DOLPP1, ELOA, EMC6, PTP4A1, SOX6, MST1R, KLF2, SRSF5, MARCHF10, EMC2, PDGFRL, ARHGAP8, LMTK1, TMEM208, ALG9, C9orf85, GXYLT2, RPGR,
DDX39A, ZNF668, IL4I1, UBE2Q1, PSME3, GANAB, ARR3, IPO5, N4BP1, C2CD5, ANKRD18A, LMO1, ERLIN1, MED15, GNPNAT1, MTR, UBFD1, CCT8L2, PADI3, FBXO28, THNSL2, IL17RA, ARX, TMEM100, CORO1C,
KRT79, GTPBP2, ZMIZ1, AHSP, TNFRSF13C, SUCLA2, SNAP29, HCCS, PPM1G, ANKRD54, IGSF5, HIKESHI, SCARF2, TNFSF12, CACNA1G, ZNF512, ZNF600, PRKCE, RNF157, ZNF653, KISS1, SIRT5, ATG3, BORCS5, C1orf210,
FRG2C, CREB3L1, H1-4, UNC45A, VPS35L, NCF4, VCPIP1, GPR4, AKIRIN1, ATP6V1E2, PRPH, PGAM4, CSRNP2, QRICH1, LEO1, ATP10A, MATR3, CLEC4D, RNASE9, TBC1D28, SCO1, RB1CC1, TBX1, KSR1, GABRA1,
KRTAP21-2, TBR1, MED25, SMC1B, FITM2, MED23, COP1, CENPP, CEP350, TBX2, SETD1B, SP2, MED13L, OBI1, MAP2K2, UGP2, DET1, CCDC93, PAXIP1, FBXO39, PRM2, SHOC2, MAP6, MALL, GPC2,
OR4M1, SCAF1, CD53, EMC10, MPND, CYP7A1, HNRNPR, DMRTA2, MMGT1, KIF2B, IRF4, PGM3, LIN7A, KEAP1, BSN, DNAJC19, FASN, GTPBP1, SCAF8, ATG9A, ABHD17C, LRRC38, ATG12, DCAF4L1, PMVK,
VCF2, GPR84, ATP1B3, KAT7, ATAD2, OTOP2, SLC22A9, SLC31A1, TSLIG3B, DNPH1, ACER1, PRKACG, TESMIN, FCHO2, PROSER2, AKR7A3, RSPO2, FAAH2, CCL7, TMEM215, FAM193B, IP6K3, PITX1, IL21R, SLC38A2,
ZW10, FREM3, C4BPB, NMNAT1, KDM5A, ZFAND4, ACD, CYP27B1, SLC22A7, RASSF7, KIF22, PDCL, INO80D, PPIG, NCSTN, FAM120A, E2F3, TSSK1B, RECK, ANKRD33B, RABAC1, ZBTB7A, DLG3, CNOT2, CTSL,
AMPD1, SQOR, ZAR1, SEC62, ZNF532, TMEM131, FANCF, COA3, ADRM1, QPRT, IMPDH1, SPMAP1, TMCO6, DHODH, SYNCRIP, VPS29, TMEM201, FBXO22, GP1BB, PET117, CHCHD7, CTRL, ACACA, HEATR3, ZNF680,
CDS2, ING1, TAF11, PPP1R15A, UBE2L6, KCTD17, ZRANB3, PTGER4, NIPBL, OXSM, ARSB, BAIAP3, CDH12, PI4KB, STAG2, SLC38A7, DOLK, THRAP3, NIPA2, TMEM185A, PMEL, REG1A, FAF1, PCSK1N, USP18
